# Meningocele

Organism: Homo sapiens
Source: Enrichr library Rare Diseases GeneRIF ARCHS4 Predictions
Set type: genes associated with a disease
Resource: https://www.ncbi.nlm.nih.gov/gene/about-generif

Genes (200):
ABL1, ACACA, ADAMTS1, ADCY6, ADGRL1, AGRN, AIF1L, AKT1, ANKRD52, APP, ARHGAP35, ARHGEF17, ATN1, ATP2A2, ATXN2L, B4GALNT4, BCAM, BCAR1, BRD2, BTBD2, BTBD3, CACNA1H, CAMSAP3, CARM1, CASKIN2,
CBS, CCDC85C, CDC42BPB, CDC42BPG, CDH1, CELSR2, CEP170B, CHD4, CHERP, CIC, CMTM4, CNOT12, CNOT3, COBL, CSNK1E, CTNNA1, CTNND1, DAB2IP, DAG1, DDR1, DDX17, DOCK1, DSP, DVL3, EEF2,
EIF4B, EIF4G1, EPHB4, EPPK1, ERF, ESRP1, ESRP2, FAM168B, FASN, FBXL19, FGFR1, FOXC1, FOXP4, FUBP3, FZD7, GANAB, GCN1, GLYR1, GTF2I, GTF3C1, H1-10, H2AX, HCFC1, HDLBP, HNRNPA0,
HNRNPL, HNRNPU, HNRNPUL1, HOXC13, HR, HS6ST1, HUWE1, ILF3, INCENP, INPPL1, INTS1, IRF2BP1, IRS1, JAG2, JUP, KCTD15, KDM3B, KDM5C, KHSRP, KIF1C, KIF26A, LAMA5, LAMB2, LARP1, LLGL1,
LMNB2, LMTK2, LRP5, LZTS2, MAZ, MEGF8, MEX3D, MFGE8, MLEC, MPRIP, MTA1, MTCL2, MTSS2, MYH14, NACC1, NCKAP1, NCOR2, NDST1, NECTIN1, NEO1, NFE2L1, NFIX, NHSL3, NRARP, NSD1,
NUCKS1, NUMA1, PCDH1, PIK3R2, PKD1, PKD1P1, PKP4, PLXNB2, POLR2A, POM121, PPL, PPP1R26, PRPF8, PRR12, PRRC2A, PRRC2B, PTBP1, PTK7, PTMS, PTPN11, PTPRF, PTPRS, RAD23B, RAI1, RCC2,
REPIN1, RHOB, RP11-958N24.1, SACK1H, SAMD4B, SASH1, SCAF1, SCRIB, SEC16A, SETD1A, SFPQ, SH3GLB2, SHROOM3, SKI, SLC1A5, SLC6A9, SLC7A1, SNX33, SORT1, SPINDOC, SPTBN2, SRCAP, SREBF2, SRRM2, STRN4,
SYNGAP1, TAOK2, TBC1D9B, TCF20, TEAD1, TEAD2, TJP1, TM9SF3, TNPO2, TNRC18, TOB2, TRIM28, TRRAP, UBA1, UBAP2L, VANGL2, WNK1, WWC1, ZBTB12, ZC3H7B, ZCCHC14, ZNF282, ZNF664, ZNF703, ZNF768
